Organism: Homo sapiens
Source: Harmonizome dataset GeneSigDB Published Gene Signatures
Set type: PubMedID
Association: gene-PubMedID associations by PubMedID of publication reporting gene signature
Measurement: association by data aggregation

Genes (19):
- AUNIP (aurora kinase A and ninein interacting protein)
- CDK16 (cyclin dependent kinase 16)
- CELF3 (CUGBP Elav-like family member 3)
- DDX56 (DEAD-box helicase 56)
- DLL3 (delta like canonical Notch ligand 3)
- DUOX2 (dual oxidase 2)
- ELOB (elongin B)
- FAT1 (FAT atypical cadherin 1)
- GGCT (gamma-glutamylcyclotransferase)
- HOXB13 (homeobox B13)
- LONRF3 (LON peptidase N-terminal domain and ring finger 3)
- MED27 (mediator complex subunit 27)
- NLE1 (notchless homolog 1)
- NUP88 (nucleoporin 88)
- PRPF3 (pre-mRNA processing factor 3)
- SAP130 (Sin3A associated protein 130)
- SLC35C1 (solute carrier family 35 member C1)
- TRAIP (TRAF interacting protein)
- WT1-AS (WT1 antisense RNA)

Set: 17234769-TableS5a
Study: PMID:17234769
Link: http://genesigdb.org/genesigdb/signaturedetail.jsp?signatureId=17234769-TableS5a
